Organism: Mus musculus
Source: miEAA, GO Annotations indirect mature

microRNAs (1):
mmu-miR-200a-3p

microRNA set: renal artery morphogenesis (GO:0061441)
